Organism: Homo sapiens
Source: miEAA, NPInter mature

microRNAs (77):
- hsa-miR-548n
- hsa-miR-152-3p
- hsa-miR-4270
- hsa-miR-105-3p
- hsa-miR-500a-3p
- hsa-miR-30a-3p
- hsa-miR-23b-3p
- hsa-miR-365b-3p
- hsa-miR-4298
- hsa-miR-576-3p
- hsa-miR-7-1-3p
- hsa-miR-556-3p
- hsa-miR-744-3p
- hsa-miR-501-3p
- hsa-miR-570-3p
- hsa-miR-23a-3p
- hsa-miR-3065-3p
- hsa-miR-548i
- hsa-miR-107
- hsa-miR-548w
- hsa-miR-30d-3p
- hsa-miR-802
- hsa-miR-30c-1-3p
- hsa-miR-144-3p
- hsa-miR-454-3p
- hsa-miR-764
- hsa-miR-7-2-3p
- hsa-miR-548a-5p
- hsa-miR-548h-5p
- hsa-miR-545-3p
- hsa-miR-4310
- hsa-miR-151a-3p
- hsa-miR-340-3p
- hsa-miR-23c
- hsa-miR-146a-3p
- hsa-miR-592
- hsa-miR-506-3p
- hsa-miR-4314
- hsa-miR-9-3p
- hsa-miR-612
- hsa-miR-548j-5p
- hsa-miR-466
- hsa-miR-548c-3p
- hsa-miR-942-5p
- hsa-miR-559
- hsa-miR-143-3p
- hsa-miR-148a-3p
- hsa-miR-885-3p
- hsa-miR-1322
- hsa-miR-130a-3p
- hsa-miR-502-3p
- hsa-miR-148b-3p
- hsa-miR-92a-1-5p
- hsa-miR-1279
- hsa-miR-28-3p
- hsa-miR-132-3p
- hsa-miR-205-3p
- hsa-miR-367-3p
- hsa-miR-212-3p
- hsa-miR-139-3p
- hsa-miR-101-3p
- hsa-miR-548b-3p
- hsa-miR-30e-3p
- hsa-miR-365a-3p
- hsa-miR-498-5p
- hsa-miR-1184
- hsa-miR-1301-3p
- hsa-miR-548d-3p
- hsa-miR-30b-3p
- hsa-miR-103a-2-5p
- hsa-miR-610
- hsa-miR-193a-3p
- hsa-miR-153-3p
- hsa-miR-2052
- hsa-miR-146b-3p
- hsa-miR-3174
- hsa-miR-1302

microRNA set: SIX4
